Organism: Canis lupus familiaris
Source: Gene Ontology annotations
Aspect: cellular component
Evidence codes: IBA biological aspect of ancestor; IEA electronic annotation

Genes annotated directly (3):
- OARD1 (O-acyl-ADP-ribose deacylase 1): is active in, IBA | located in, IEA
- AUNIP (aurora kinase A and ninein interacting protein): is active in, IBA | located in, IEA
- TRAIP (TRAF interacting protein): is active in, IBA | located in, IEA

Genes annotated directly: is active in, IEA (14):
ATR, DDB2, MACROH2A1, MAD2L2, PARP1, POLK, POLQ, REV3L, SIRT6, SPINDOC, TOPBP1, UVSSA, XPC, XRCC1

Genes annotated directly: located in, IEA (17):
CBX1, REV1, EXD2, WDR76, AFF1, RFWD3, HROB, CHD4, H2AX, ZMYND8, KAT7, APLF, CBX5, UBQLN4, NKX3-1, XRCC5, CUL5

Further genes annotated to more specific terms (66):
- A0A8I3NBB6
- ASF1A (anti-silencing function 1A histone chaperone)
- ATF2 (activating transcription factor 2)
- ATM (ATM serine/threonine kinase)
- BRD9 (bromodomain containing 9)
- CGAS (cyclic GMP-AMP synthase)
- CHD1L (chromodomain helicase DNA binding protein 1 like)
- CNTD1 (cyclin N-terminal domain containing 1)
- CYREN (cell cycle regulator of NHEJ)
- DDB1
- DMC1 (DNA meiotic recombinase 1)
- DYNLL1 (dynein light chain LC8-type 1)
- ESCO2 (establishment of sister chromatid cohesion N-acetyltransferase 2)
- HELB (DNA helicase B)
- HELLS (helicase, lymphoid specific)
- HTATSF1 (HIV-1 Tat specific factor 1)
- HUS1 (HUS1 checkpoint clamp component)
- INIP (INTS3 and NABP interacting protein)
- INTS3 (integrator complex subunit 3)
- LMNA (lamin A/C)
- LOC119877459 (checkpoint protein HUS1)
- MBTD1 (mbt domain containing 1)
- MDC1
- MRE11 (MRE11 homolog, double strand break repair nuclease)
- NABP1 (nucleic acid binding protein 1)
- NABP2 (nucleic acid binding protein 2)
- PARP3 (poly(ADP-ribose) polymerase family member 3)
- PAXX (PAXX non-homologous end joining factor)
- PELI1 (pellino E3 ubiquitin protein ligase 1)
- PHF1 (PHD finger protein 1)
- PNKP (polynucleotide kinase 3'-phosphatase)
- POLH (DNA polymerase eta)
- POLL (DNA polymerase lambda)
- RAD17 (RAD17 checkpoint clamp loader component)
- RAD18 (RAD18 E3 ubiquitin protein ligase)
- RAD50 (RAD50 double strand break repair protein)
- RAD51 (RAD51 recombinase)
- RAD52 (RAD52 homolog, DNA repair protein)
- RAD54B (RAD54 homolog B)
- RAD54L (RAD54 like)
- RBBP8 (RB binding protein 8, endonuclease)
- RIF1 (replication timing regulatory factor 1)
- RNF138 (ring finger protein 138)
- RNF168 (ring finger protein 168)
- RNF169 (ring finger protein 169)
- RPA2 (replication protein A2)
- RPA3 (replication protein A3)
- SAMHD1 (SAM and HD domain containing deoxynucleoside triphosphate triphosphohydrolase 1)
- SHLD1 (shieldin complex subunit 1)
- SHLD2 (shieldin complex subunit 2)
- SIRT7 (sirtuin 7)
- SLF1 (SMC5-SMC6 complex localization factor 1)
- SLF2 (SMC5-SMC6 complex localization factor 2)
- SMARCAD1 (SWI/SNF-related, matrix-associated actin-dependent regulator of chromatin, subfamily a, containing DEAD/H box 1)
- SMARCAL1 (SWI/SNF related, matrix associated, actin dependent regulator of chromatin, subfamily a like 1)
- SMC6 (structural maintenance of chromosomes 6)
- SMCHD1 (structural maintenance of chromosomes flexible hinge domain containing 1)
- TONSL (tonsoku like, DNA repair protein)
- TP53BP1 (tumor protein p53 binding protein 1)
- UIMC1 (ubiquitin interaction motif containing 1)
- VCP (valosin containing protein)
- WDR70 (WD repeat domain 70)
- WRAP53 (WD repeat containing antisense to TP53)
- XRCC4 (X-ray repair cross complementing 4)
- ZBTB7A (zinc finger and BTB domain containing 7A)
- ZGRF1 (zinc finger GRF-type containing 1)

GO term: site of DNA damage
A region of a chromosome at which DNA damage has occurred. DNA damage signaling and repair proteins accumulate at the lesion to respond to the damage and repair the DNA to form a continuous DNA helix.
Identifier: GO:0090734
Parent terms: is a cellular anatomical structure; part of chromosome
Child terms with annotated genes: site of double-strand break (74)
